Earp
Caenorhabditis elegans, WormBase anatomy annotations

embryonic cell

Identifier: WBbt:0006646
Parent terms: is a E lineage cell; is a embryonic cell

Genes expressed here (13):
- B0228.7 (S-methyl-5'-thioadenosine phosphorylase): uncertain, WBPaper00002318
- elt-2 (Transcription factor elt-2): WBPaper00040986; WBPaper00003129
- F22B7.9 (uncharacterized protein): WBPaper00002318
- F53H8.3 (Major facilitator superfamily (MFS) profile domain-containing protein): WBPaper00005281
- hcp-3 (Histone H3-like centromeric protein hcp-3): uncertain, WBPaper00005281
- hlh-2 (Helix-loop-helix protein hlh-2): WBPaper00002826
- med-1 (GATA-type domain-containing protein): WBPaper00004636
- nhr-79 (Nuclear hormone receptor family member nhr-79;Nuclear receptor domain-containing protein): WBPaper00040986; WBPaper00005281
- pax-3 (Paired box protein 3 homolog): WBPaper00040108
- pha-4 (Defective pharyngeal development protein 4): WBPaper00040986; WBPaper00002565; WBPaper00031983
- rsks-1 (Ribosomal protein S6 kinase beta): WBPaper00005281
- srh-2 (G protein-coupled receptor;Serpentine Receptor, class H): WBPaper00002197
- unc-32 (V-type proton ATPase 116 kDa subunit a 1): WBPaper00002318

Genes expressed here: WBPaper00040986 (32):
tps-2, tbx-11, egl-27, sup-37, rbm-26, ceh-21, dhhc-10, C25D7.10, elt-6, myrf-2, pbrm-1, saeg-2, nhr-69, ceh-41, F16B12.6, eef-1A.1, hmg-1.2, T22C8.3, ges-1, dpy-31, nhr-68, swsn-7, attf-2, mel-28, lgmn-1,
die-1, fkh-4, lin-26, mml-1, zip-9, pgp-2, sma-9
